microRNA set: AUP1
Species: Homo sapiens
Database: miEAA, NPInter mature

microRNAs (78):
hsa-miR-106a-3p, hsa-miR-106b-3p, hsa-miR-10a-3p, hsa-miR-10b-3p, hsa-miR-1224-3p, hsa-miR-1225-3p, hsa-miR-1236-3p, hsa-miR-1266-5p, hsa-miR-1298-5p, hsa-miR-130a-3p, hsa-miR-130b-3p, hsa-miR-132-3p, hsa-miR-149-3p, hsa-miR-15a-3p, hsa-miR-15b-3p, hsa-miR-15b-5p, hsa-miR-16-1-3p, hsa-miR-184, hsa-miR-187-3p, hsa-miR-1914-3p, hsa-miR-195-3p, hsa-miR-19a-3p, hsa-miR-19b-1-5p, hsa-miR-204-3p, hsa-miR-20b-3p,
hsa-miR-212-5p, hsa-miR-216a-3p, hsa-miR-216b-5p, hsa-miR-28-3p, hsa-miR-301a-3p, hsa-miR-301b-3p, hsa-miR-3129-5p, hsa-miR-3139, hsa-miR-3153, hsa-miR-3190-5p, hsa-miR-320a-3p, hsa-miR-320b, hsa-miR-320c, hsa-miR-320d, hsa-miR-320e, hsa-miR-328-3p, hsa-miR-339-5p, hsa-miR-34a-3p, hsa-miR-34c-5p, hsa-miR-362-5p, hsa-miR-365a-3p, hsa-miR-3666, hsa-miR-382-5p, hsa-miR-424-3p, hsa-miR-424-5p,
hsa-miR-4271, hsa-miR-4295, hsa-miR-4298, hsa-miR-454-3p, hsa-miR-485-3p, hsa-miR-488-3p, hsa-miR-493-5p, hsa-miR-497-3p, hsa-miR-503-3p, hsa-miR-518c-3p, hsa-miR-519d-3p, hsa-miR-520f-3p, hsa-miR-526b-3p, hsa-miR-625-3p, hsa-miR-634, hsa-miR-637, hsa-miR-665, hsa-miR-670-5p, hsa-miR-671-3p, hsa-miR-6884-5p, hsa-miR-7-2-3p, hsa-miR-708-3p, hsa-miR-760, hsa-miR-877-3p, hsa-miR-9-5p,
hsa-miR-922, hsa-miR-93-3p, hsa-miR-940
